Organism: Homo sapiens
Source: GenCC gene-disease validity submissions

Genes (1):
- KCNJ5 (potassium inwardly rectifying channel subfamily J member 5): limited (autosomal dominant, Ambry Genetics); limited (autosomal dominant, Labcorp Genetics (formerly Invitae)) PMID:9459446 PMID:20560207

Disease: long QT syndrome 13
Identifier: MONDO:0013279
